Organism: Homo sapiens
Source: Enrichr library Enrichr Users Contributed Lists 2020
Set type: gene lists contributed by users
Resource: https://maayanlab.cloud/Enrichr

Genes (1647):
PCBP2 TLK1 NAPB SAXO2 RAB3IP MINDY3 AP3S1 LUC7L WDR27 AK2 TEDC1 MX1 TAOK2 SLC39A13 APBB2 CCDC14 VRK2 ARFIP1 CCDC138 IFT88 SNAP91 DROSHA NEMP1 SFXN4 LAS1L
FAM24B RNF166 PIP5K1A LMAN2L BICDL1 DPH2 RBM14 GCSH RBM14-RBM4 BBX FAM120B SMARCA2 FRMD8 PIGBOS1 DPY19L2P1 ELF1 FAM86B2 TRIT1 HNRNPA2B1 UBE2Q2 DPM1 RPN2 HDHD5 NRDE2 ALG13
WDR20 IKZF2 PPAN-P2RY11 TMEM45A COX19 FMNL3 MASTL IFT52 SIN3A ESYT2 BRAP CD55 UCHL5 WDR1 CCDC146 FXN CATSPER2 SLC1A3 NT5C3B ABCC1 ACBD4 ATP6V0E2 CCDC51 AUTS2 USP6NL
SMYD3 ZDHHC7 METTL2A MRPS18C ZC3H14 LDHC TTC7A ZGRF1 VPS26C RECQL TERF1 MICAL3 SIRPA DMKN ZSCAN5C WDR44 VPS37B ITGB3BP SP2 MAPK12 CAPN8 ECE1 TAF1D ADCK1 RAD17
PAXX DNAH14 BTN2A1 ELP5 NT5DC2 WRAP73 GPHRB PGAP2 PAQR6 HAT1 PYROXD2 SMIM7 ZDHHC16 PRKAG1 RHOC CAPN15 SP140 NUP58 TFDP1 ANKRD29 TIMM23 GSE1 PTGES3 PLD2 ITGAX
NAB1 SPAG9 CHL1 FCMR INTS14 TNFSF4 PRKD3 MAN1B1 MTMR1 SLC16A9 SAP30BP FCGR2C HAAO WWP2 EDA2R MDM2 UFD1 FASTK EPB41L2 POLR2J2 RBM6 DAG1 LYSMD4 MYL6 DEPDC1
MTMR12 LCORL OSBPL3 IRAK1BP1 TTC12 ZFAND6 SSBP4 DCAF4L1 SMUG1 TFDP3 ARHGAP17 LIG1 TSR2 MBD5 PIGF ETFA DDX50 TNIK CCDC66 DRAM2 ZNF836 LIPH ARMC10 CHRNA6 CRTC2
FCF1 SPG11 TIAM1 KIF13A EXOC1 FANCD2 IZUMO4 PAN3 JAK2 APOL3 CBARP MPHOSPH9 PFKP XRRA1 EIF3M LATS1 KDM6A EMC1 CEP350 HDAC7 NEK3 PLPP5 AGBL3 OPRL1 VPS29
RHOT1 OGG1 RRAGB CEP44 TRA2A SAXO4 SLC35H1 IP6K2 BROX PSEN2 RIPOR2 CNOT6 DDB2 FARP2 ZRANB2 UBA7 NIPAL2 PPP6R3 TNIP1 NDUFAF5 ZNF346 HAGH NDUFAF8 ALPK1 FKBP1B
MMGT1 TMEM63A LYRM7 SRSF2 FAM3A SCIMP MGRN1 HDAC6 N4BP2 ZC3H11A TRAPPC10 TMPO PRRC2B MOGS LSM14B ATG13 TMEM250 B3GALNT2 COL9A3 PXK WASH2P MPC1 SNX4 IFI44 ARNT
DMXL1 ECI2 E2F6 UQCRHL KAT6A ZBTB8A PIN4 PPM1D PPARD PHF3 VAPB KCTD17 RNF167 APTX MROH8 TMEM14EP MRPL10 SGMS2 L2HGDH AP3B1 STRADA CD48 GRHPR ZNF354A GBP1
DCLRE1C LMO7 SPEN DCAF4L2 MTX2 SLC50A1 TXNRD1 TMEM25 SNX11 GNL3 BRPF3 CC2D1B TSTD1 DUSP18 SLC7A6 COX14 WDR91 AGA VCPKMT SLC25A41 SLC25A45 NFYC POLL PKIG SAMD9L
PTS NOD2 CARM1 SCYL3 SPECC1 MX2 YY1AP1 PREPL PIK3CD MIB2 CLNK PTBP3 PMS1 SLC25A29 CD74 METTL6 TANK CDADC1 APOO CD4 SSBP3 MACROD2 USP10 ARID1B HINFP
GON4L DPP8 LETMD1 SRD5A3 IKBKE ZNF644 HEATR6 ARHGEF9 ISOC2 ESAM SFXN2 CLEC16A CRLS1 RNF24 LIME1 LGALS9 FAM219B CNOT10 NCOA6 ALPK2 NUP88 SNRNP35 CAMKK2 SLC38A7 NAV2
PRR5L RER1 SCEL PRP4K STARD3NL NUP50 ARHGAP30 NDUFAF7 SLC35D4 FRMD8P1 DPH5 RPS3 ACSL3 CALML4 RBM38 PRIMPOL ATP2A3 SMAP1 PLEKHM1 ADAM22 GLS SPNS1 TFRC NARS2 PARP8
TMEM267 RECQL4 MAPKBP1 RNF170 RPUSD3 SENP1 ALDOC OCEL1 NOD1 PTPN7 TOR1AIP2 MBNL1 XRN2 ARHGAP18 GCFC2 TELO2 RSPRY1 POLE PPP1R12B CEP63 PRUNE1 UNKL METTL23 LRWD1 SRP72
TTLL11 BIN3 METTL3 CELF2 GRINA FAM86B1 BIRC6 MR1 DCUN1D4 ZMYM4 SNHG16 MLKL EMID1 LRRC8B COCH IL18BP EPB41 FAM228B SASH1 CTSZ ARFGAP1 FCRLA TRIP12 SLC43A1 ZDHHC17
PLA1A UCKL1 POLN MATR3 CTNND1 PPM1A DICER1 ITGB2 TIA1 CACNB3 FAM186B TRPM2 SNX10 HSCB CD22 MYCBP2 BRD9 TM7SF2 MAP4K5 ACAA1 RFWD3 SMG7 MPP1 FECH PIP4K2C
CXCR2 CTTN HNRNPCL2 MLST8 MFSD8 NEMF TRAPPC2 LPIN1 VPS13A LRRC14 STX11 SPIB HM13 RASA4 SCLT1 STAMBP ZSCAN5B FIS1 MDGA1 TMEM220 ABCB4 MICALL1 ATP13A1 KDM6B RASA4B
CCAR2 LPGAT1 RABGGTB CCDC57 NELFE MIOS INPP1 ARL11 CSAD SDF2 MYH10 RPE CAPS2 MFNG TCTN3 HUWE1 PSMG4 CENPK ASXL1 ERC1 TBC1D15 CACNB1 ATP11A MAPKAPK5 ERCC1
PPP3CC PKHD1L1 U2AF2 ATP13A2 PEX26 LAMTOR4 ARL13B NSUN5P2 FUT8 TRAPPC6A ABHD11 SGSM2 GRIK4 YPEL5 RUNX3 KIF9 TRIM50 SERINC5 COASY CLDND1 ACSF3 METAP1 LRBA APOL2 TRIM66
GPRASP2 SLC9D1 POLI POU2AF1 NSD1 TANGO2 GRIPAP1 ADD1 TLE4 FAM24A FLOT2 WNT10B HSF4 TRMT1 GABRR2 EXD2 TP53I13 ZDHHC23 TPD52L2 GMFG CENPE FNBP1 RNF2 RPAIN ANXA4
NEK7 TET3 MGA DRC4 ZMYND8 COP1 NCF1 LYRM4 NAAA FOXRED1 ATXN7L1 AGFG1 ITPA ENDOV ABHD10 PHF11 HOTAIRM1 TYMP HAGHL IKZF1 IL21R INTS10 PIKFYVE RABL2B PMF1
TAF5L UTY DDX55 POLR3GL NAF1 TRAPPC2L TMEM126A SERPINH1 BTN2A2 ARV1 PKP4 CEP57L1 SAMD3 COX20 ARSG ZKSCAN3 SEMA4A ATP8A1 OLA1 TFEB MTMR3 SHKBP1 NAGPA ZNF692 CRYZL1
FUS APH1A CTSC U2SURP MGLL ZC3H11B TET2 CSF1 SLC10A3 MPRIP SLC68A1 EHBP1L1 TACC1 TRAPPC12 CYB5A SRA1 BICD1 PACSIN2 SLC3A2 TRPC4AP UBE2J2 TCEANC VPS9D1 ATOX1 METTL13
RFXANK CCDC18 ARL16 SYTL1 D2HGDH SMC4 KNOP1 SUSD1 ABLIM1 ZNF652 SCARB1 CNTLN UBE3B GIPR TBCD THYN1 MSANTD2 LARP1B TMEM164 CSNK1D EIF2AK2 PEA15 FAM13B NSUN5 PHACTR4
NAT1 CPOX HMG20A SCMH1 LRCH3 LRIG2 NIPSNAP3A IL17RB KLHL5 MIEF1 EDEM2 MTG2 DRC8 SMARCD1 CENPS-CORT SERPINB10 MZT2A PASK SNAP47 ATP13A3 HEXIM2 WASHC1 NPM2 MOSPD1 ZMPSTE24
FGFR1 METTL26 FSCN2 TMTC4 SLC25A14 FDPS MBNL2 SPDL1 XAF1 TTC8 MTERF4 MFF NUDCD2 AGAP3 NFYA MARK3 ZNF266 SLBP FRS2 DCAF17 CAST RUBCN UGGT2 FYRD1 SH2D2A
EMG1 VDR BUD23 GLB1 PTK2 DNASE1L1 CR2 TRPV2 ZBTB7B DPP7 APOL1 GOLGA4 TRNT1 CDAN1 LGALS9B CDK18 TMEM230 DST DMD METTL5 TRMT2A MYRF PISD HSF2 PFN4
GRAMD1A LRRC49 PSME4 DNMT3A SLC37A3 TTI2 CEP95 RPL10A HLCS PGAM5 COPS7B ST3GAL5 N4BP2L2 SFT2D2 ARHGEF7 POM121 FLNB AMZ2 HLA-DQB2 ATP10D CTU2 PLCG1 DENND5A PLXNB2 NOP56
DPY19L2P2 DIS3L MACF1 TCERG1 KCNMA1 PARD3 EMC8 VHL IL15RA PLD1 CRBN OCIAD1 ATF5 POC1A HTRA2 SUSD3 DNM1L ZNF516 BRD1 CC2D1A TMEM14B ZNF180 RNF135 POLD1 TBC1D5
RPS6KA4 TMEM141 CHD1L EXOSC9 ZNF691 STRIP2 ALKBH6 MAPK6 SLC29A1 RABL2A ZZZ3 RUFY3 OXNAD1 PHACTR2 DEPDC1B MRI1 ANKMY1 ZBTB2 MYBL2 SNX6 ADCY7 PPCS SMIM19 DPY19L3 TMEM120A
UBE3A PHKB PRDM15 ACAD10 PANK1 ST3GAL6 UPRT SEC22C PACRGL FAAP100 SLC12A9 NUCB2 PPP2R5C RPS24 SYNE3 DDX11 SETD4 KCTD20 FAAP20 ZNF3 MPZL1 CHTOP LPAR1 ARL14EP ACADM
STRBP SRRT LIN54 RMDN1 IMPA1 VMP1 LMF1 IFIT1 NDUFAF6 CHCHD7 FASTKD3 ARL6IP4 IGLL1 POLR2H SNHG8 PSMB5 ZBTB44 SIKE1 FPGS FAM53C MYO5A ARRDC3 KCNMB3 DAP3 CD47
STRN4 RARS2 GSTT1 IL1R1 LZTR1 POLR2J3 DDX27 KLHDC4 LYPLA1 S100A13 CERCAM TOX2 GLMN AFMID MRPL18 ZKSCAN1 BTN2A3P IST1 NUP210 NME7 SMARCA4 FAM3C CASK ACOT4 RPEL1
SPATA13 ZNF821 VASH2 RWDD2B GDAP1 HP1BP3 PSMC3IP GEMIN2 KCP IMMP1L CAMTA1 TFIP11 MKNK1 MRPL43 ODF2L PDGFA VPS39 DDX11L8 LNX1 GCH1 CASP3 GSKIP GHR ADAM15 ABHD3
LOXL3 PLD4 KIAA0319L RAD51C RCC1L ZNF202 RBPJ EFCAB14 DNM2 DBT AFDN RASSF1 BCKDHB MGME1 IL15 VEZT HIKESHI HLA-DQB1 DGLUCY IDE USP35 RPRD1B ZNF438 TTC39C LRRFIP1
TMUB2 SPIDR PPCDC STAU2 EIF2A RAD51D PSAP EZH2 PHYH BRD8 SPATA7 FOXK2 CREB1 MREG NVL SLC25A39 LINS1 SACM1L MCOLN2 ZNF397 TTF2 GIPC1 KIAA1549L CMC1 COQ7
ARAP2 MRPS10 HES7 PAX5 ZDHHC21 MELK ZFAND4 DOCK2 VPS8 TSTD2 THTPA PIF1 MKLN1 MDN1 SS18 PRDM4 SFI1 BOD1L2 NCF1B SPART SAXO6 CLHC1 UQCRH SLC16A14 TCP11L1
DDX12P CANT1 CD44 MEIS2 COQ9 CASP1 PARPBP HMGA1 FARP1 MCTP1 KTN1 PMF1-BGLAP ZBTB1 ORMDL3 NUP98 BAZ2B VTI1A NAALADL1 CEP70 UBR5 SIDT1 CREM ADAM8 C1GALT1 ILKAP
PPP1R12A ARHGAP9 AHI1 PRRC2C ZNF446 INPP5K CD46 MAX L3MBTL2 TCTN1 TOMM7 CLEC4A SLAMF7 NPRL2 SLC25A44 CTPS2 IFFO1 TSLIG1 DSN1 CDH24 UROS PPA2 NOL4L CERS4 MIGA1
POMT1 NFYB ZCCHC10 PHF14 TMEM116 SDHD COPS3 ENTPD2 ACOT9 PIAS2 LCLAT1 TMEM14DP DLAT DZANK1 HMGN1 OGDH BOD1 ANLN PPP4R3B NCOR1 EXOC7 CMC2 PIEZO2 EPS15 CCM2
TATDN1 CDKL3 RNF125 MYO9B OGFOD3 CD300A SLC24A1 NCF1C PRC1 UVRAG NEDD1 SMIM30 MBTPS1 DECR1 PLD3 ZSCAN5A ZWINT DOK3 PPAN PNPLA6 GLYR1 WASH6P NPRL3 RHOH CCDC150
PIGU WDFY4 PLA2G6 SLFN13 BCAS3 DRC10 EHMT1 RTKN SEMA4D ATXN7L2 STK25 ZNF23 FBXO41 HDLBP SLC25A33 ICAM2 HMGN3 ORC1 ABI2 RHBDD3 NSMCE2 C2CD2 DTX2 REV3L GAS5
CNOT8 UTRN MTIF3 ECHDC2 FES RWDD3 TSPYL2 ZCCHC17 ERP44 GTF2E2 ENTPD5 TTC23 ZNF880 HIBCH LUC7L2 TMEM14C PRPF6 EXO5 SYVN1 UPF3A PPIL3 ACER3 ZCCHC8 R3HDM1 LAMP1
EIF5 SMG9 SLC2A8 NAXE ADAT2 FAM135A ARMC6 TEPSIN USP48 LAMA3 ST7 RIC8B DCXR TUBE1 TYK2 ENKD1 AKTIP DENND1A MGAT5 EEF2KMT PICALM DNA2 GCAT USP36 RACGAP1
GIT2 ANO6 FER SAT2 LSM14A PFKM MORF4L2 TMEM205 RGS19 PCNP TRABD SUPT20H FARSB CADM1 FAS RTTN APP APIP LGALS9C ACP5 CELF1 PTPN22 FAM76B HIVEP3 PHYKPL
TMCC1 FAM161A TRIM35 NAT2 KANSL3 NAP1L1 UBE2E1 ZNF562 SZT2 KIAA0586 NAE1 BTRC ZSCAN5DP AHSA1 ABCB8 BLOC1S6 CLPTM1 FOXN2 BIN1 PHC3 PDPR SPTAN1 RIF1 ARHGAP26 PRMT9
GLT1D1 CHTF18 PDCD6 CCZ1B HDX ZMIZ2 ATXN2L ARRB2 HIVEP2 MMAB SUFU MLLT10 BRF1 CCDC15 ZNF664 SLC4A8 IGLL5 AIMP2 MUTYH IRF3 ZNF410 TAF8 SEC31A CD79B ADARB1
DMTF1 METTL2B DET1 SNX7 GTF3C5 KRIT1 EXOSC3 B3GALNT1 ZNF444 SRBD1 EMILIN2 KAT2B PPP1CA STK4 UGP2 ALDH18A1 SNHG5 SP140L RASAL3 UPP1 KLHL18 ZNF711 CENPS HECTD3 WNK1
PDCD10 DPH7 R3HDM4 LGMN RBSN HPS1 SSH2 ZKSCAN8 POLM NAXD HES6 CREBRF PUF60 FANCA PLEKHA4 SLFN11 TIMM23B ZFX AMPD2 ASL SKP2 TMEM175 ZHX3 HNRNPCL1 PIEZO1
CTNNAL1 FOXM1 EXOSC2 MED4 OTUD3 ST6GAL1 CTNNB1 EXOC2 ST6GALNAC6 POLR2J TGM2 ABCC10 DOCK7 ORC3 SUB1 NLRC5 DNAH1 CLTA ASH1L NIPSNAP3B LSM7 TUBD1 ARMC8 CCDC78 RAB34
STYXL1 CCDC125 ANKS6 UBXN2B TMEM214 PEAK1 PHTF1 NECTIN4 AGBL5 PLAGL1 LARP7 NCAPG2 RANBP3 LRP8 CRELD2 PKD1 GPHRA ADA SLC35B3 IMMP2L PUS7 STARD4 CNR2 NUMA1 GALK2
ADPGK ZBTB48 NFKB1 ARIH2 HYI TOMM40 PTPRF STK33 MSTO1 PROCA1 KDM4C MEF2D ZNF841 FCGR2A ABCA7 UBQLN4 LRRFIP2 AP1G2 ACBD5 COQ3 ERAL1 ARFGAP2 DNHD1 NKTR DRG2
DPY19L2 RUVBL1 TBC1D14 NDUFV3 TAF4B NTPCR FLYWCH1 EFCAB3 IFIT1B LARP4 GUF1 SRGAP2 DCAF4 TSLIG3C ARMCX5-GPRASP2 FLYWCH2 LMBR1 RANGAP1 HPS5 SLC35B4 LIN7B ORAI2 SPG7 MEMO1 PARP14
INPP5B CDC45 GRK4 CORO1C SLC9B2 MRPL55 SNX25 HNRNPC ATP5MF TRAF3IP3 SAFB2 BCLAF3 HDAC5 KIAA0232 MTFP1 TNK2 ITGB1BP1 PKN2 CYB5R5 DPY30 DHX8 LUC7L3 GFM2 TRAPPC8 KRI1
OXR1 ARPC1B VWDE GBP2 THBS4 CMKLR1 FHOD1 MSANTD4 ZNF274 THADA RBM39 KMT2D NCOR2 ARL1 JKAMP REL EXOG MTRF1 MROH1 GLRX3 CDKAL1 DYRK4 STIL CRCP EGLN2
TRMT10B SMPD2 HMMR GBP3 WASH4P KMT5B TM7SF3 TCF3 CPNE1 PFDN5 UHRF2 EIF4A2 POLD2 POM121B TRIM26 BCAS1 TMEM138 TM9SF4 TMEM234 BRWD1 RBM41 HACE1 POLR3F BABAM2 TOP3B
INPP5E CCDC24 PRMT7 ZNF608 PIK3IP1 AAK1 LIAS NGLY1 MAPDA TCF12 PPT1 KYAT3 RCSD1 ARAP1 KDM1B ABCD4 FLCN WASH3P JADE1 FGGY AFG1L TVP23A TNRC6B TTYH3 KPNA1
MRRF MST1R POLH ZSCAN21 FLT3LG SNX14 ZNF174 NT5C2 MAP4 CACNA1E ARHGEF28 PPP5C NPEPPS RNF185 KIF27 TARBP2 GLS2 TBC1D25 LTBP4 MBD1 CAMK4 APOL4 SEC11A TNRC18 AP4M1
HNRNPCL4 LY9 ZSWIM8 PELO CHEK2 A4GALT NUDT22 ANKRD11 AREL1 NEDD4 WASHC4 THEMIS2 MYNN MPDU1 MIER2 INO80E AHDC1 XPO6 FSD1L VPS52 MEF2A GUCD1 COX11 DLGAP4 INTS7
TSC22D1 CHKA DGKQ CBX7 NCALD BRD10 CBR4 IGFLR1 FKTN MRPL32 B4GALNT1 PTP4A2 RGS3 CCDC43 CRYZ CWF19L1 POLQ PIAS1 CCP110 PHF21A AGPAT3 PLA2G4C LEPROTL1 MZT2B TPRA1
CERS5 TMEM8B BTBD9 SNX19 NAGK DCLRE1A ABTB1 TMEM129 SP110 CCZ1 CEP164 ATG4B TCF7 CCDC82 B4GALT4 RSU1 ZFAT SMC2 STXBP2 ARB2A NOL3 PPIL2 MAP4K4 TPK1 RELL2
SMIM14 SNHG6 EPM2A NRCAM PTPN18 CBLB TMEM218 QTMAN IL27RA TTC39A SGSH TPCN1 PAK1 CEP152 DDHD2 SCAI HINT1 LRPPRC TMC6 PARL RBM25 MPPE1 ABI1 ZNF561 ATXN3
NIPA2 ZNF45 MOV10 ATXN7 ATP5MC1 CAB39L MAP3K7CL CCDC163 ADTRP LRRC23 DCAF1 CEP83 CFAP57 NF2 POM121C FUZ BANP ZNF267 DENND3 SLC25A13 RRP8 SEC16A CDK10 EVL KMT5C
CTBP1 SUOX UFC1 ZKSCAN4 UXS1 GPATCH2 PSME3 GPR137 SREBF1 CIP2A CFAP54 NUMB CHFR PI4KB TMX2 RPL9 CAP1 CLASP1 SEC13 XRCC3 INO80C FCGR2B

Gene set: Cell Line
